Gene set: SPARC
Species: Homo sapiens
Database: Harmonizome dataset Pathway Commons Protein-Protein Interactions
Description: secreted protein, acidic, cysteine-rich (osteonectin). This gene encodes a cysteine-rich acidic matrix-associated protein. The encoded protein is required for the collagen in bone to become calcified but is also involved in extracellular matrix synthesis and promotion of changes to cell shape. The gene product has been associated with tumor suppression but has also been correlated with metastasis based on changes to cell shape which can promote tumor cell invasion. [provided by RefSeq, Dec 2011] (NCBI Entrez Gene Database, 6678)
Link: http://www.ncbi.nlm.nih.gov/gene/6678
Set type: interacting protein
Association: protein-protein associations from low-throughput or high-throughput protein-protein interaction data
Measurement: association by data aggregation

Genes (36):
- SLC24A1 (solute carrier family 24 member 1)
- SLC24A4 (solute carrier family 24 member 4)
- CTSK (cathepsin K)
- SLC8A3 (solute carrier family 8 member A3)
- COL1A1 (collagen type I alpha 1 chain)
- GNAI1 (G protein subunit alpha i1)
- GNAI2 (G protein subunit alpha i2)
- COL1A2 (collagen type I alpha 2 chain)
- PLG (plasminogen)
- CACNB2 (calcium voltage-gated channel auxiliary subunit beta 2)
- FN1 (fibronectin 1)
- SLC8A2 (solute carrier family 8 member A2)
- VEGFA (vascular endothelial growth factor A)
- PDGFA (platelet derived growth factor subunit A)
- SDC2 (syndecan 2)
- PLAT (plasminogen activator, tissue type)
- CACNA1C (calcium voltage-gated channel subunit alpha1 C)
- COL13A1 (collagen type XIII alpha 1 chain)
- SLC8A1 (solute carrier family 8 member A1)
- TGM2 (transglutaminase 2)
- HSPG2 (heparan sulfate proteoglycan 2)
- SLC24A3 (solute carrier family 24 member 3)
- ZNF579 (zinc finger protein 579)
- CACNB3 (calcium voltage-gated channel auxiliary subunit beta 3)
- TGFB1 (transforming growth factor beta 1)
- UBQLN1 (ubiquilin 1)
- COL5A1 (collagen type V alpha 1 chain)
- CACNA2D2 (calcium voltage-gated channel auxiliary subunit alpha2delta 2)
- PDGFB (platelet derived growth factor subunit B)
- THBS1 (thrombospondin 1)
- XRCC6 (X-ray repair cross complementing 6)
- CACNA1D (calcium voltage-gated channel subunit alpha1 D)
- COL2A1 (collagen type II alpha 1 chain)
- SLC24A5 (solute carrier family 24 member 5)
- SLC24A2 (solute carrier family 24 member 2)
- COL3A1 (collagen type III alpha 1 chain)
